Organism: Rattus norvegicus
Source: Gene Ontology annotations
Aspect: molecular function
Evidence codes: IEA electronic annotation; ISO sequence orthology; ISS sequence or structural similarity

Genes annotated directly (5):
- Mc4r: enables, ISO
- Mc3r: enables, IEA; ISO
- Mc2r: enables, IEA; ISO
- Mc1r: enables, IEA; ISO
- Mc5r: enables, ISS; IEA; ISO

GO term: corticotropin receptor activity
Combining with corticotropin to initiate a change in cell activity.
Identifier: GO:0004978
Synonyms: ACTH receptor activity; adrenocorticotropic hormone receptor activity; adrenocorticotropin receptor activity
Parent terms: is a melanocortin receptor activity; is a neuropeptide receptor activity
